# ZM 336372

Organism: Homo sapiens
Source: Probes & Drugs

Targets (18):
- ALDH1A1 (aldehyde dehydrogenase 1 family member A1): biochemical pActivity 4.53
- ALOX15 (arachidonate 15-lipoxygenase): biochemical pActivity 4.8
- BRAF (B-Raf proto-oncogene, serine/threonine kinase): biochemical pActivity 6.64
- CYP1A2 (cytochrome P450 family 1 subfamily A member 2): biochemical pActivity 5.9
- CYP3A4 (cytochrome P450 family 3 subfamily A member 4): biochemical pActivity 5.6
- HDAC6 (histone deacetylase 6): biochemical pActivity 5.78
- HPGD (15-hydroxyprostaglandin dehydrogenase): biochemical pActivity 4.4
- HSD17B10 (hydroxysteroid 17-beta dehydrogenase 10): biochemical pActivity 4.5
- IMPA1 (inositol monophosphatase 1): biochemical pActivity 6.5
- KDM4E (lysine demethylase 4E): biochemical pActivity 4.8
- LCK (LCK proto-oncogene, Src family tyrosine kinase): biochemical pActivity 6.24
- LEF: biochemical pActivity 4.9
- MAPK11 (mitogen-activated protein kinase 11): biochemical pActivity 5.7
- MAPK14 (mitogen-activated protein kinase 14): biochemical pActivity 6.22
- MAPT (microtubule associated protein tau): biochemical pActivity 4.62
- RAF1 (Raf-1 proto-oncogene, serine/threonine kinase): inhibitor; biochemical pActivity 7.33
- RORC (RAR related orphan receptor C): biochemical pActivity 4.95
- TP53 (tumor protein p53): biochemical pActivity 5.0
